Organism: Homo sapiens
Source: Enrichr library Virus-Host PPI P-HIPSTer 2020
Set type: human proteins that interact, or are predicted to interact, with a virus or viral protein
Resource: http://phipster.org/

Genes (46):
- APP (amyloid beta precursor protein)
- ARHGEF4 (Rho guanine nucleotide exchange factor 4)
- ARRB2 (arrestin beta 2)
- ATM (ATM serine/threonine kinase)
- ATP1B1 (ATPase Na+/K+ transporting subunit beta 1)
- BAG3 (BAG cochaperone 3)
- BRCA1 (BRCA1 DNA repair associated)
- CD8A (CD8 subunit alpha)
- CSNK2A1 (casein kinase 2 alpha 1)
- DAXX (death domain associated protein)
- EP300 (EP300 lysine acetyltransferase)
- ESR1 (estrogen receptor 1)
- EZR (ezrin)
- FASLG (Fas ligand)
- FN1 (fibronectin 1)
- GRB2 (growth factor receptor bound protein 2)
- GSK3B (glycogen synthase kinase 3 beta)
- ICAM1 (intercellular adhesion molecule 1)
- ITGA4 (integrin subunit alpha 4)
- ITGB1 (integrin subunit beta 1)
- JAK2 (Janus kinase 2)
- LILRB1 (leukocyte immunoglobulin like receptor B1)
- NPM1 (nucleophosmin 1)
- PFAS (phosphoribosylformylglycinamidine synthase)
- RAD23B (RAD23 nucleotide excision repair protein B)
- SFN (stratifin)
- SIRT1 (sirtuin 1)
- SMARCA2 (SWI/SNF related BAF chromatin remodeling complex subunit ATPase 2)
- SMARCA4 (SWI/SNF related BAF chromatin remodeling complex subunit ATPase 4)
- SQSTM1 (sequestosome 1)
- SRC (SRC proto-oncogene, non-receptor tyrosine kinase)
- SRPK2 (SRSF protein kinase 2)
- STAT1 (signal transducer and activator of transcription 1)
- STAT3 (signal transducer and activator of transcription 3)
- TRIM28 (tripartite motif containing 28)
- UBC (ubiquitin C)
- UBD (ubiquitin like modifier D)
- VARS1 (valyl-tRNA synthetase 1)
- VCAM1 (vascular cell adhesion molecule 1)
- VCP (valosin containing protein)
- YWHAB (tyrosine 3-monooxygenase/tryptophan 5-monooxygenase activation protein beta)
- YWHAE (tyrosine 3-monooxygenase/tryptophan 5-monooxygenase activation protein epsilon)
- YWHAG (tyrosine 3-monooxygenase/tryptophan 5-monooxygenase activation protein gamma)
- YWHAH (tyrosine 3-monooxygenase/tryptophan 5-monooxygenase activation protein eta)
- YWHAQ (tyrosine 3-monooxygenase/tryptophan 5-monooxygenase activation protein theta)
- YWHAZ (tyrosine 3-monooxygenase/tryptophan 5-monooxygenase activation protein zeta)

Gene set: Coxsackievirus A6 VP1 protein
